# primary autosomal dominant microcephaly 18

Organism: Homo sapiens
Source: Rat Genome Database disease ontology annotations
Evidence codes: IAGP association of genotype and phenotype

A primary microcephaly that has material basis in heterozygous mutation in the WDFY3 gene on chromosome 4q21.

Genes annotated directly (2):
- LOC126807101: IAGP from ClinVar PMID:25741868
- WDFY3 (WD repeat and FYVE domain containing 3): IAGP from ClinVar; IAGP from OMIM; IAGP from ClinVar PMID:25741868; 1 more

Identifier: DOID:0070295
Synonyms: MCPH18; WDFY3-related disorder
Parent terms: is a autosomal dominant primary microcephaly
